# TG003

Organism: Homo sapiens
Source: DSigDB
Evidence: kinase inhibitor profiling, MRC panel

Targets (7):
- DYRK3 (dual specificity tyrosine phosphorylation regulated kinase 3): 6.0% of control activity at 10.00uM
- CSNK1D (casein kinase 1 delta): 9.0% of control activity at 10.00uM
- DYRK2 (dual specificity tyrosine phosphorylation regulated kinase 2): 12.0% of control activity at 1.00uM; 2.0% of control activity at 10.00uM
- CLK2 (CDC like kinase 2): 3.0% of control activity at 10.00uM
- PIM1 (Pim-1 proto-oncogene, serine/threonine kinase): 11.0% of control activity at 10.00uM
- PIM3 (Pim-3 proto-oncogene, serine/threonine kinase): 12.0% of control activity at 10.00uM
- DYRK1A (dual specificity tyrosine phosphorylation regulated kinase 1A): 3.0% of control activity at 10.00uM
